# axon extension involved in axon guidance

Organism: Sus scrofa
Source: Gene Ontology annotations
Aspect: biological process
Evidence codes: IEA electronic annotation

The long distance growth of a single cell process, that is involved in the migration of an axon growth cone, where the migration is directed to a specific target site by a combination of attractive and repulsive cues.

Genes annotated directly: involved in, IEA (6):
- NRP2 (neuropilin 2)
- SLIT1 (slit guidance ligand 1)
- SLIT3 (slit guidance ligand 3)
- SLIT2 (slit guidance ligand 2)
- NRP1 (neuropilin 1)
- SEMA3F (semaphorin 3F)

Identifier: GO:0048846
Parent terms: is a axon extension; part of axon guidance
